EIF5A
Homo sapiens, miEAA, NPInter precursor

microRNAs (4):
- hsa-mir-320a
- hsa-mir-24-1
- hsa-mir-29c
- hsa-mir-99a
